Compound: A-674563
Species: Homo sapiens
Database: Probes & Drugs

Targets (144):
- PRKD3 (protein kinase D3): biochemical pActivity 6.0
- CDKL5 (cyclin dependent kinase like 5): biochemical pActivity 6.7
- KCNH2 (potassium voltage-gated channel subfamily H member 2): biochemical pActivity 4.87
- GSK3A (glycogen synthase kinase 3 alpha): biochemical pActivity 5.41
- CDK18 (cyclin dependent kinase 18): biochemical pActivity 5.11
- CLK1 (CDC like kinase 1): biochemical pActivity 8.85
- CHEK2 (checkpoint kinase 2): biochemical pActivity 5.01
- HIPK3 (homeodomain interacting protein kinase 3): biochemical pActivity 6.96
- MAPK1 (mitogen-activated protein kinase 1): biochemical pActivity 6.58
- RPS6KA3 (ribosomal protein S6 kinase A3): biochemical pActivity 6.24
- TAOK3 (TAO kinase 3): biochemical pActivity 5.96
- GRK7 (G protein-coupled receptor kinase 7): biochemical pActivity 5.72
- PRKACG (protein kinase cAMP-activated catalytic subunit gamma): biochemical pActivity 7.8
- STK3 (serine/threonine kinase 3): biochemical pActivity 5.27
- PRKG2 (protein kinase cGMP-dependent 2): biochemical pActivity 7.72
- CSNK2A1 (casein kinase 2 alpha 1): biochemical pActivity 5.26
- PRKCE (protein kinase C epsilon): biochemical pActivity 7.96
- AKT3 (AKT serine/threonine kinase 3): biochemical pActivity 6.75
- RET (ret proto-oncogene): biochemical pActivity 6.24
- DYRK1A (dual specificity tyrosine phosphorylation regulated kinase 1A): biochemical pActivity 8.69
- PRKCQ (protein kinase C theta): biochemical pActivity 7.92
- ULK2 (unc-51 like autophagy activating kinase 2): biochemical pActivity 5.22
- MAP2K3 (mitogen-activated protein kinase kinase 3): biochemical pActivity 5.92
- CDC42BPA (CDC42 binding protein kinase alpha): biochemical pActivity 6.42
- MYLK (myosin light chain kinase): biochemical pActivity 6.06
- RIOK2 (RIO kinase 2): biochemical pActivity 5.28
- MAP3K19 (mitogen-activated protein kinase kinase kinase 19): biochemical pActivity 6.64
- PIP5K1A (phosphatidylinositol-4-phosphate 5-kinase type 1 alpha): biochemical pActivity 6.6
- SRPK3 (SRSF protein kinase 3): biochemical pActivity 5.82
- CSNK1E (casein kinase 1 epsilon): biochemical pActivity 6.92
- PRKX (protein kinase cAMP-dependent X-linked catalytic subunit): biochemical pActivity 7.01
- CAMK2D (calcium/calmodulin dependent protein kinase II delta): biochemical pActivity 6.57
- CSNK1A1 (casein kinase 1 alpha 1): biochemical pActivity 5.68
- HIPK4 (homeodomain interacting protein kinase 4): biochemical pActivity 6.12
- AKT2 (AKT serine/threonine kinase 2): biochemical pActivity 5.54
- ROCK1 (Rho associated coiled-coil containing protein kinase 1): biochemical pActivity 7.26
- CSNK1G2 (casein kinase 1 gamma 2): biochemical pActivity 6.42
- AKT1 (AKT serine/threonine kinase 1): inhibitor; biochemical pActivity 7.54
- DAPK3 (death associated protein kinase 3): biochemical pActivity 5.92
- CAMK4 (calcium/calmodulin dependent protein kinase IV): biochemical pActivity 6.15
- CDK13 (cyclin dependent kinase 13): biochemical pActivity 5.51
- CHEK1 (checkpoint kinase 1): biochemical pActivity 5.58
- CLK4 (CDC like kinase 4): biochemical pActivity 9.28
- CSNK2B (casein kinase 2 beta): biochemical pActivity 5.27
- LRRK2 (leucine rich repeat kinase 2): biochemical pActivity 5.78
- CDK14 (cyclin dependent kinase 14): biochemical pActivity 6.1
- CDK17 (cyclin dependent kinase 17): biochemical pActivity 5.72
- PAK4 (p21 (RAC1) activated kinase 4): biochemical pActivity 6.01
- PAK5 (p21 (RAC1) activated kinase 5): biochemical pActivity 6.17
- CAMK2G (calcium/calmodulin dependent protein kinase II gamma): biochemical pActivity 6.05
- CDKL2 (cyclin dependent kinase like 2): biochemical pActivity 6.16
- FLT3 (fms related receptor tyrosine kinase 3): biochemical pActivity 6.78
- SRC (SRC proto-oncogene, non-receptor tyrosine kinase): biochemical pActivity 4.89
- CAMK2B (calcium/calmodulin dependent protein kinase II beta): biochemical pActivity 6.01
- PAK6 (p21 (RAC1) activated kinase 6): biochemical pActivity 6.12
- MAP4K4 (mitogen-activated protein kinase kinase kinase kinase 4): biochemical pActivity 6.85
- TAOK2 (TAO kinase 2): biochemical pActivity 5.31
- GSK3B (glycogen synthase kinase 3 beta): biochemical pActivity 6.71
- HIPK1 (homeodomain interacting protein kinase 1): biochemical pActivity 6.64
- PRKCH (protein kinase C eta): biochemical pActivity 8.02
- LATS1 (large tumor suppressor kinase 1): inhibitor; biochemical pActivity 5.96
- CDK2 (cyclin dependent kinase 2): biochemical pActivity 7.34
- CLK2 (CDC like kinase 2): biochemical pActivity 8.99
- PRKACA (protein kinase cAMP-activated catalytic subunit alpha): biochemical pActivity 7.25
- STK17A (serine/threonine kinase 17a): biochemical pActivity 5.28
- CDC42BPG (CDC42 binding protein kinase gamma): biochemical pActivity 6.34
- CDK8 (cyclin dependent kinase 8): biochemical pActivity 5.46
- SRPK2 (SRSF protein kinase 2): biochemical pActivity 5.96
- PHKG1 (phosphorylase kinase catalytic subunit gamma 1): biochemical pActivity 5.92
- PRKG1 (protein kinase cGMP-dependent 1): biochemical pActivity 6.57
- PIM3 (Pim-3 proto-oncogene, serine/threonine kinase): biochemical pActivity 6.85
- SRPK1 (SRSF protein kinase 1): biochemical pActivity 6.26
- PHKG2 (phosphorylase kinase catalytic subunit gamma 2): biochemical pActivity 5.58
- PAK1 (p21 (RAC1) activated kinase 1): biochemical pActivity 5.82
- CSNK1A1L (casein kinase 1 alpha 1 like): biochemical pActivity 5.34
- PRKCG (protein kinase C gamma): biochemical pActivity 5.92
- TNIK (TRAF2 and NCK interacting kinase): biochemical pActivity 6.85
- MYLK3 (myosin light chain kinase 3): biochemical pActivity 6.4
- MINK1 (misshapen like kinase 1): biochemical pActivity 7.0
- DYRK2 (dual specificity tyrosine phosphorylation regulated kinase 2): biochemical pActivity 7.2
- PI4KB (phosphatidylinositol 4-kinase beta): biochemical pActivity 5.28
- PKN2 (protein kinase N2): biochemical pActivity 6.23
- HIPK2 (homeodomain interacting protein kinase 2): biochemical pActivity 6.66
- DMPK (DM1 protein kinase): biochemical pActivity 7.04
- GAK (cyclin G associated kinase): biochemical pActivity 6.75
- GRK4 (G protein-coupled receptor kinase 4): biochemical pActivity 5.85
- RIOK1 (RIO kinase 1): biochemical pActivity 6.21
- CDK3 (cyclin dependent kinase 3): biochemical pActivity 5.57
- MYLK4 (myosin light chain kinase family member 4): biochemical pActivity 5.82
- AAK1 (AP2 associated kinase 1): biochemical pActivity 7.37
- CILK1 (ciliogenesis associated kinase 1): biochemical pActivity 6.26
- CSNK2A2 (casein kinase 2 alpha 2): biochemical pActivity 5.42
- CIT (citron rho-interacting serine/threonine kinase): biochemical pActivity 7.89
- LATS2 (large tumor suppressor kinase 2): inhibitor; biochemical pActivity 6.21
- BMP2K (BMP2 inducible kinase): biochemical pActivity 6.92
- IRAK1 (interleukin 1 receptor associated kinase 1): biochemical pActivity 5.51
- AURKC (aurora kinase C): biochemical pActivity 5.08
- EIF2AK2 (eukaryotic translation initiation factor 2 alpha kinase 2): biochemical pActivity 5.55
- RPS6KA4 (ribosomal protein S6 kinase A4): biochemical pActivity 5.5
- RPS6KB1 (ribosomal protein S6 kinase B1): biochemical pActivity 5.44
- JAK3 (Janus kinase 3): biochemical pActivity 5.82
- PRKACB (protein kinase cAMP-activated catalytic subunit beta): biochemical pActivity 7.05
- DAPK1 (death associated protein kinase 1): biochemical pActivity 5.8
- STK17B (serine/threonine kinase 17b): biochemical pActivity 5.28
- MAPK15 (mitogen-activated protein kinase 15): biochemical pActivity 7.05
- RPS6KA5 (ribosomal protein S6 kinase A5): biochemical pActivity 5.55
- CAMKK1 (calcium/calmodulin dependent protein kinase kinase 1): biochemical pActivity 6.09
- PKN1 (protein kinase N1): biochemical pActivity 6.68
- RIOK3 (RIO kinase 3): biochemical pActivity 6.16
- MKNK2 (MAPK interacting serine/threonine kinase 2): biochemical pActivity 5.47
- CLK3 (CDC like kinase 3): biochemical pActivity 6.94
- NUAK2 (NUAK family kinase 2): biochemical pActivity 5.38
- CSNK1G1 (casein kinase 1 gamma 1): biochemical pActivity 6.28
- PRKCD (protein kinase C delta): biochemical pActivity 7.01
- MAP4K2 (mitogen-activated protein kinase kinase kinase kinase 2): biochemical pActivity 5.72
- ULK1 (unc-51 like autophagy activating kinase 1): biochemical pActivity 5.1
- DAPK2 (death associated protein kinase 2): biochemical pActivity 5.6
- CAMK2A (calcium/calmodulin dependent protein kinase II alpha): biochemical pActivity 6.5
- CDKL3 (cyclin dependent kinase like 3): biochemical pActivity 5.96
- CDK19 (cyclin dependent kinase 19): biochemical pActivity 5.89
- CDK7 (cyclin dependent kinase 7): biochemical pActivity 7.16
- TAOK1 (TAO kinase 1): biochemical pActivity 6.33
- PAK2 (p21 (RAC1) activated kinase 2): biochemical pActivity 5.82
- MAPKAPK2 (MAPK activated protein kinase 2): biochemical pActivity 5.96
- IRAK4 (interleukin 1 receptor associated kinase 4): biochemical pActivity 5.6
- CDC42BPB (CDC42 binding protein kinase beta): biochemical pActivity 7.02
- CSNK1D (casein kinase 1 delta): biochemical pActivity 6.68
- MAP3K7 (mitogen-activated protein kinase kinase kinase 7): biochemical pActivity 6.19
- PRP4K (pre-mRNA processing factor kinase PRP4K): biochemical pActivity 5.34
- CAMKK2 (calcium/calmodulin dependent protein kinase kinase 2): biochemical pActivity 6.13
- MELK (maternal embryonic leucine zipper kinase): biochemical pActivity 6.23
- CSNK1G3 (casein kinase 1 gamma 3): biochemical pActivity 6.04
- VRK2 (VRK serine/threonine kinase 2): biochemical pActivity 5.4
- CAMK1D (calcium/calmodulin dependent protein kinase ID): biochemical pActivity 5.62
- DYRK1B (dual specificity tyrosine phosphorylation regulated kinase 1B): biochemical pActivity 8.41
- CDK15 (cyclin dependent kinase 15): biochemical pActivity 5.68
- STK33 (serine/threonine kinase 33): biochemical pActivity 6.66
- SGK3 (serum/glucocorticoid regulated kinase family member 3): biochemical pActivity 5.29
- PIP4K2B (phosphatidylinositol-5-phosphate 4-kinase type 2 beta): biochemical pActivity 5.77
- CDK16 (cyclin dependent kinase 16): biochemical pActivity 5.82
- CDK9 (cyclin dependent kinase 9): biochemical pActivity 6.75
- PIM1 (Pim-1 proto-oncogene, serine/threonine kinase): biochemical pActivity 6.75
- KIT (KIT proto-oncogene, receptor tyrosine kinase): biochemical pActivity 5.37
- PIM2 (Pim-2 proto-oncogene, serine/threonine kinase): biochemical pActivity 6.66
